GO term: 3-demethoxyubiquinone 3-hydroxylase (NADH) activity
Species: Schizosaccharomyces pombe
Database: Gene Ontology annotations
Description: Catalysis of the reaction: a 5-methoxy-2-methyl-3-(all-trans-polyprenyl)benzoquinone + NADH + O2 = a 3-demethylubiquinone + NAD+ + H2O.
Identifier: GO:0160224
Synonyms: 5-methoxy-2-methyl-3-(all-trans-polyprenyl)benzoquinone,NADH:oxygen oxidoreductase (5-hydroxylating) activity
Parent terms: is a oxidoreductase activity, acting on paired donors, with incorporation or reduction of molecular oxygen, NAD(P)H as one donor, and incorporation of one atom of oxygen
Aspect: molecular function
Evidence codes: IBA biological aspect of ancestor; IEA electronic annotation; IMP mutant phenotype

Genes annotated directly (1):
- coq7 (ubiquinone biosynthesis protein Coq7): enables, IMP (part of ubiquinone biosynthetic process) PMID:18808426; IEA; IBA
